Organism: Homo sapiens
Source: GenCC gene-disease validity submissions

Shown not to apply (1):
- SLC38A9 (solute carrier family 38 member 9): no known disease relationship (unknown, ClinGen) PMID:25561175 PMID:25567906

Disease: lysosomal storage disease
Identifier: MONDO:0002561
